Organism: Homo sapiens
Source: miEAA, GO Annotations indirect mature

microRNAs (41):
- hsa-miR-6859-5p
- hsa-miR-3162-3p
- hsa-miR-6720-5p
- hsa-miR-5000-3p
- hsa-miR-3161
- hsa-miR-1261
- hsa-miR-3919
- hsa-miR-96-5p
- hsa-miR-6883-3p
- hsa-miR-30e-5p
- hsa-miR-6512-3p
- hsa-miR-6866-5p
- hsa-miR-3160-3p
- hsa-miR-7515
- hsa-miR-3154
- hsa-miR-4300
- hsa-miR-320a-3p
- hsa-miR-599
- hsa-miR-877-5p
- hsa-miR-642b-5p
- hsa-miR-591
- hsa-miR-6849-3p
- hsa-miR-1236-3p
- hsa-miR-4797-5p
- hsa-miR-124-3p
- hsa-miR-3916
- hsa-miR-3125
- hsa-miR-6726-5p
- hsa-miR-6770-5p
- hsa-miR-373-3p
- hsa-miR-324-5p
- hsa-miR-8082
- hsa-miR-4436a
- hsa-miR-6077
- hsa-miR-186-5p
- hsa-miR-920
- hsa-miR-4534
- hsa-miR-5591-5p
- hsa-miR-7-5p
- hsa-miR-1303
- hsa-miR-3134

microRNA set: NF-kappaB p50/p65 complex (GO:0035525)
